Organism: Homo sapiens
Source: ChEA3 tissue library, other lower GI
Content: genes co-expressed with the factor in samples of this tissue

Co-expressed genes (300):
HDX, ZNF883, WDR89, IFT70B, OBI1, OSGEPL1, IFT70A, KLRA1P, ZNF718, ANKRD18EP, ROCK1, RNF2, THUMPD3, ZFP90, OR2C3, MOSMO, VDAC1P8, ZNF322, RP11-266K4.1, RAB40A, C21orf91, CREB1, ALG1L2, BRMS1L, GNRHR,
METTL15, XX-CR54.1, ALG10, DONSON, ZNF761, TEX21P, ZNF23, RP5-1173I20.1, RAB28P5, ZNF256, ZNF816, GNPNAT1, PFN1P2, CCSAP, PLGLB1, ZNF137P, FBXL13, TTBK2, ZNF404, LL22NC03-80A10.6, ZC3H12B, ERCC8, LDHAL6FP, RP11-1023L17.1, BCLAF3,
WRN, TAOK1, RP11-160C18.2, TPTE2P2, MRPS31P4, RP11-204M4.2, BMS1P22, RXYLT1, TAF1A, TMF1, B4GALT6, PGGT1B, SMURF2, THAP9, LRRC37A6P, ZNF470, CTDSPL2, DPY19L4, BEND3, ZNF702P, DUXAP8, RP11-815J4.6, SEC22B, RAB11FIP2, ZNF140,
DDIT4L, PIP4P2, ZNF845, ZNF615, METTL6, ERLEC1P1, OIP5, ROCK1P1, UBE2Q2, ANKRD6, ZNF550, SEPTIN14P19, CTD-2104P17.1, CSNK1A1P1, C5orf34, SPIN4, TMEM128, ARK2N, TLCD4-RWDD3, RFESD, ZNF518A, CTD-2083E4.5, SLC38A6, FAM149B1, HLA-L,
HYCC2, RP11-484L7.1, RP5-1021I20.4, ADO, NBEAP3, ZNF614, RP11-335G20.7, L3HYPDH, ORC3, ZNF613, BEND3P1, CASP8AP2, C2orf69, ZNF812P, RCAN3, AASDHPPT, RAD50, PALB2, L3MBTL3, CHRFAM7A, SASS6, PRKRA, ARHGAP11B, ZCCHC7, IQCH,
MTERF1, ZNF569, ZNF649, CC2D2B, ZNF605, STXBP4, RP11-814E24.3, ZBED5, ALG10B, FAM153A, ZKSCAN2, RP11-496H1.1, SNX18P3, ZNF529, STK31, TPTEP1, ZNF675, LRRC37B, AC009120.3, TTC5, GOLM2, CTD-2331H12.8, DUSP19, GUSBP1, ANKRD20A19P,
DNAJC27, HNRNPA1L2, NOL10, LRRC37A17P, TPTE, MCMDC2, RP11-504P24.3, DENND6A, SUGT1P3, CSNK1G1, C3orf38, ADCY10P1, SUZ12, CTC-459F4.6, PUS7L, SAP30, TMEM167A, ITPRIPL2, UTS2B, ANKEF1, FAM220A, STX6, EIF2AK3, CIBAR1, AC007875.2,
CFAP47, ZNF564, NSUN3, ABRAXAS1, ZNF267, MARK1, ZNF727, ZNF596, GRPEL2, CACNB4, RASGRP1, NPAP1, BMS1P10, CTC-471F3.5, ABC14-864958H18.2, NANP, CHSY3, SLC6A17, MOB1A, ZNF354C, ARHGAP42, RP11-481A20.10, ANKRD18DP, CUL5, TMOD3,
RP11-271K11.5, WEE2, OVOS2P, EYA1, SNX16, CSNK1A1, MFAP3, ZDHHC20, LHX4, LRRC58, KLHL42, LRRC7, SLC30A5, TMEM260, DTWD1, ZNF43, GPATCH2L, ZNF519, ZKSCAN7, NDUFV2P1, LMLN, G2E3, MRPS31P5, CECR7, HSPA14,
USP31, SHQ1, ATP5F1AP10, PDE6C, CTD-2062F14.2, NPM1P37, API5, LRIF1, PTEN, TAC4, KLRC4-KLRK1, DET1, ZNF736, ZNF699, SCN2A, ZNF549, RRN3P1, RMDN2, DPY19L2P2, ZNF28, CBLL1, SCAMP1, ZNF816-ZNF321P, SYT16, CPEB2,
RP11-643G16.4, RP11-308D16.2, MYO1H, ZNF717, CTB-16J4.1, ZNF184, RAB18, RBM12B, NSUN6, RP11-611O2.3, HNRNPU, CENPN, ZNF19, GPR63, LRRC37BP1, CYP2G1P, CBR4, AGGF1, P2RY1, ACBD3, TPTE2P6, LRRC8B, FAM90A2P, ZNF345, NRG4,
ZNF595, TM4SF18, ZNF625, LINC03124, CCDC144NL, E2F5, DNAJB14, ZNF107, MAP9, CR848007.2, RP11-726G1.1, RP11-368J21.3, ERI1, AC093616.4, SUZ12P1, MYLK4, LRP8, PABPC5, GLUD1P3, RASGRF2, DIRC3, RPL23AP17, ZNF420, GTF2H2C, DEPDC1

Transcription factor: ZNF286B (zinc finger protein 286B (pseudogene))
